Compounds and their targets, Probes & Drugs
Organism: Homo sapiens
Each line gives the genes, then the name.

ALKBH5 (biochemical pActivity 5.77) -> PROCYSTEINE
ALKBH5 (biochemical pActivity 6.08; cellular pActivity 6.08) -> ALKBH5-IN-4
ALKBH5 (cellular pActivity 4.75) -> Ena15
ALKBH5 (cellular pActivity 4.76) -> ALKBH5 inhibitor 2 (Cpd 20m)
ALKBH5 (cellular pActivity 5.0) -> NaV1.2/1.6 channel blocker-1
ALKBH5 (inhibitor; biochemical pActivity 7.68; cellular pActivity 7.68) -> ALKBH5-IN-1
ALOX12 (biochemical pActivity 4.3); ALOX15 (biochemical pActivity 6.05) -> SPONGIADIOXIN A
ALOX12 (biochemical pActivity 4.4) -> PD232325
ALOX12 (biochemical pActivity 4.4); HTT (biochemical pActivity 6.25); FTL (biochemical pActivity 4.35) -> PD232358
ALOX12 (biochemical pActivity 4.77) -> NEODYSIDENIN
ALOX12 (biochemical pActivity 4.97); ALOX15 (biochemical pActivity 4.32) -> (-)-7-N-methyldibromophakellin
ALOX12 (biochemical pActivity 5.05); ALOX15 (biochemical pActivity 5.1) -> DYSIDENIN
ALOX12 (biochemical pActivity 5.06); ALOX15 (biochemical pActivity 4.31) -> Desmethylglycitein
ALOX12 (biochemical pActivity 5.22); ALOX15 (biochemical pActivity 5.3) -> PD181088
ALOX12 (biochemical pActivity 5.52); UL48 (cellular pActivity 5.03); NCOA3 (cellular pActivity 5.21) -> ML127 Analog
ALOX12 (biochemical pActivity 5.62); ALOX15 (biochemical pActivity 6.08) -> CHLOROPUUPEHENONE
ALOX12 (biochemical pActivity 5.7) -> NMI 8739
ALOX12 (biochemical pActivity 6.0; cellular pActivity 4.85); L3MBTL1 (biochemical pActivity 4.6) -> ML127
ALOX12B (biochemical pActivity 4.48) -> WAY-603012
ALOX15 (biochemical pActivity 4.26) -> PD243560
ALOX15 (biochemical pActivity 4.4) -> URETHANE
ALOX15 (biochemical pActivity 4.4) -> TALIBEGRON
ALOX15 (biochemical pActivity 4.4) -> WAY-277235
ALOX15 (biochemical pActivity 4.4) -> WAY-311613
ALOX15 (biochemical pActivity 4.4); FTL (biochemical pActivity 4.4) -> WAY-270038
ALOX15 (biochemical pActivity 4.4); S1PR5 (cellular pActivity 5.34); S1PR1 (agonist; biochemical pActivity 7.62; cellular pActivity 6.57) -> SEW-2871
ALOX15 (biochemical pActivity 4.5) -> PD233216
ALOX15 (biochemical pActivity 4.5); ALDH1A1 (biochemical pActivity 4.4); MAPT (biochemical pActivity 4.75) -> ERGOSTEROL
ALOX15 (biochemical pActivity 4.5); AMPC (biochemical pActivity 6.25) -> PD229814
ALOX15 (biochemical pActivity 4.6) -> LINALOOL (+)
ALOX15 (biochemical pActivity 4.6) -> MIFOBATE
ALOX15 (biochemical pActivity 4.6) -> Phenoxyacetic acid
ALOX15 (biochemical pActivity 4.6); HSD17B10 (biochemical pActivity 4.6) -> PD227312
ALOX15 (biochemical pActivity 4.6); LEF (biochemical pActivity 5.0); HSD17B10 (biochemical pActivity 4.5) -> PD233782
ALOX15 (biochemical pActivity 4.7) -> CHRYSANTHEMYL ALCOHOL
ALOX15 (biochemical pActivity 4.7); HTT (biochemical pActivity 6.4); AMPC (biochemical pActivity 4.6) -> WAY-643343
ALOX15 (biochemical pActivity 4.77) -> IGERNELLIN
ALOX15 (biochemical pActivity 4.8); ALDH1A1 (biochemical pActivity 4.65); TRPA1 (cellular pActivity 4.63) -> GERANYL ACETATE
ALOX15 (biochemical pActivity 4.8); TSHR (biochemical pActivity 4.5); HSD17B10 (biochemical pActivity 4.65) -> PD226145
ALOX15 (biochemical pActivity 4.8); TSHR (biochemical pActivity 4.6) -> MMV396749
